Organism: Aspergillus nidulans FGSC A4
Source: Gene Ontology annotations
Aspect: molecular function
Evidence codes: IBA biological aspect of ancestor

Genes annotated directly (2):
- ANIA_03991: enables, IBA
- ANIA_11078 (uncharacterized protein): enables, IBA

GO term: chondroitin hydrolase activity
Catalysis of the hydrolysis of hexosaminic linkages in chondroitin, a linear polymer structure composed of the repeating disaccharide unit [->4)-D-glucuronic acid-(1->3)-N-acetyl-D-galactosamine-(1-], also written as [->4GlcUA1->3GalNAc1-].
Identifier: GO:0052757
Synonyms: chondroitin endo-beta-galactosaminidase activity
Parent terms: is a endogalactosaminidase activity
